Organism: Homo sapiens
Source: miEAA, NPInter mature

microRNAs (12):
- hsa-miR-583
- hsa-miR-17-3p
- hsa-miR-1224-3p
- hsa-miR-1260b
- hsa-miR-497-3p
- hsa-miR-541-3p
- hsa-miR-1179
- hsa-miR-3170
- hsa-miR-629-3p
- hsa-miR-935
- hsa-miR-532-3p
- hsa-miR-1260a

microRNA set: TCEA3
